Adrenal medulla cell, Adrenal gland, Neuroblastoma
Homo sapiens, CellMarker 2.0

Papers: Single-nuclei transcriptomes from human adrenal gland reveal distinct cellular identities of low and high-risk neuroblastoma tumors. Nature communications 2021 (PMID 34493726)
Tissue: Adrenal gland
Condition: Neuroblastoma

Marker genes (4):
- CHGA (chromogranin A): experiment (PMID 34493726)
- CHGB (chromogranin B): experiment (PMID 34493726)
- DBH (dopamine beta-hydroxylase): experiment (PMID 34493726)
- TH (tyrosine hydroxylase): experiment (PMID 34493726)
